JMY (Homo sapiens): relations recorded in curated interaction databases

JMY interacts with ACTB (BioGRID) [PMID 34079125]; ACTR3 (BioGRID) [PMID 34079125]; AFF4 (BioGRID) [PMID 33961781]; ANKFY1 (BioGRID) [PMID 34079125]; BMI1 (IntAct) [PMID 34316702]; BRD9 (BioGRID) [PMID 30554943]; CCDC136 (IntAct/BioGRID) [PMID 25416956, 32296183]; CDC5L (IntAct) [PMID 31413325]; CDKN3 (BioGRID) [PMID 33961781]; CEP63 (IntAct) [PMID 31413325]; CPNE4 (BioGRID) [PMID 33961781]; EP300 (BioGRID/HPRD) [PMID 10518217, 11511361]; EZR (BioGRID) [PMID 34079125]; GKN1 (BioGRID) [PMID 33961781]; GOLGA1 (BioGRID) [PMID 34079125]; GOLGA6L9 (IntAct/BioGRID) [PMID 32296183]; HSPE1 (IntAct/BioGRID) [PMID 30021884]; IMPDH2 (BioGRID) [PMID 34079125]; MAB21L2 (IntAct/BioGRID) [PMID 30833792]; MAK16 (BioGRID) [PMID 33961781]; MDM2 (IntAct/HPRD) [PMID 17170761]; MTUS2 (IntAct/BioGRID) [PMID 32296183]; MYH9 (IntAct/BioGRID) [PMID 26496610]; MYO1C (IntAct/BioGRID) [PMID 26496610]; PFN1 (BioGRID) [PMID 34079125].
JMY interacts with PLEKHA4 (BioGRID) [PMID 31091453]; PPP1R1A (IntAct/BioGRID) [PMID 26186194, 28514442, 33961781]; PTGR3 (BioGRID) [PMID 33961781]; RBM48 (IntAct/BioGRID) [PMID 32296183]; RINT1 (IntAct/BioGRID) [PMID 32296183]; SERPINH1 (IntAct/BioGRID) [PMID 30021884]; TP53 (IntAct) [PMID 10518217]; TTC5 (BioGRID) [PMID 11511361]; TUBA4A (BioGRID) [PMID 34079125]; USP51 (BioGRID) [PMID 33961781]; UTP4 (BioGRID) [PMID 34079125]; VAPA (IntAct/BioGRID) [PMID 28514442, 33961781]; VAPB (IntAct/BioGRID) [PMID 26186194, 28514442, 33961781]; VASP (BioGRID) [PMID 34079125]; VIRMA (BioGRID) [PMID 29507755]; ZFYVE1 (BioGRID) [PMID 33499712]; ZNF398 (BioGRID) [PMID 33961781]; ZRANB1 (BioGRID) [PMID 35944360].